Phenotype: abnormal mitotic cell cycle arrest with condensed chromosomes
Species: Schizosaccharomyces pombe
Database: PomBase single-locus phenotype annotations
Description: A cellular process phenotype in which progression through the mitotic cell cycle is arrested when cells have condensed chromosomes, but show no other signs of having entered mitosis or M phase, under conditions where arrest does not normally occur.
Identifier: FYPO:0003738
Synonyms: abnormal mitotic cell cycle arrest with condensed chromosomes during vegetative growth
Parent terms: is a abnormally arrested mitotic cell cycle progression
Child terms with annotated genes: abnormal mitotic cell cycle arrest with condensed chromosomes, septated cell (4)

Genes whose perturbation gives this phenotype (11):
- acr1 (RNA polymerase I upstream activation factor complex subunit Acr1): acr1-936 (unknown, Not assayed or wild type, microscopy) PMID:18362178
- alp5 (chromatin-remodeling complex subunit Arp4): alp5-1134 (amino_acid_mutation, Not assayed or wild type, microscopy) PMID:15483052
- alp7 (kinetochore-associated protein Alp7): alp7+ (wild_type, Overexpression, cell growth assay) PMID:17579515
- cdc13 (G2/M B-type cyclin Cdc13): cdc13-117 (amino_acid_mutation, Not assayed or wild type, microscopy) PMID:2908246
- cdc2 (cyclin-dependent protein kinase Cdk1/Cdc2): cdc2-DL41 (amino_acid_mutation, Overexpression, microscopy) PMID:7774573
- cdc31 (centrin): cdc31delta (deletion, cell growth assay) PMID:12857865
- cut7 (kinesin-5 family plus-end directed microtubule motor, bimC subfamily Cut7): cut7-446 (amino_acid_mutation, Not assayed or wild type, microscopy) PMID:26900649
- cut8 (nuclear proteasome tethering factor Cut8): cut8delta (deletion, cell growth assay) PMID:11084332
- fin1 (NIMA-like serine/threonine protein kinase Fin1): fin1+ (wild_type, Overexpression, microscopy) PMID:9490640; fin1-deltaC-term-PEST (partial_amino_acid_deletion, Not assayed or wild type, microscopy) PMID:9490640
- nda3 (beta-1 tubulin): nda3-KM311 (amino_acid_mutation, Not assayed or wild type, microscopy) PMID:10459013; nda3+ (wild_type, Overexpression, microscopy) PMID:8972853
- snf21 (RSC-type complex ATPase Snf21): snf21delta (deletion, microscopy) PMID:19168987

Further genes annotated to more specific terms (3):
pim1, sar1, mog1
